Organism: Mus musculus
Source: MSigDB 2026.2.Mm, GO molecular function

Members (25):
Camk1, Camk1d, Camk1g, Camk2a, Camk2b, Camk2d, Camk2g, Camk4, Camkk1, Camkk2, Camkv, Dapk1, Eef2k, Itpka, Mapkapk2, Mapkapk3, Mapkapk5, Mknk1, Mknk2, Mylk3, Mylk4, Phkg1, Phkg2, Pnck, Ptk2b

Gene list: GOMF_CALCIUM_CALMODULIN_DEPENDENT_PROTEIN_KINASE_ACTIVITY
calcium/calmodulin-dependent protein kinase activity
Exact source: GO:0004683
